microRNA set: GO0045475 locomotor rhythm
Species: Mus musculus
Database: miEAA, miRWalk GO mature

microRNAs (11):
- mmu-miR-217-5p
- mmu-miR-17-5p
- mmu-miR-18a-5p
- mmu-miR-486a-5p
- mmu-miR-21a-5p
- mmu-miR-205-5p
- mmu-miR-541-5p
- mmu-miR-19b-3p
- mmu-miR-20a-5p
- mmu-miR-216a-5p
- mmu-miR-214-3p
